GO term: protein asparagine deamidase activity
Species: Homo sapiens
Database: Gene Ontology annotations
Description: Catalysis of the reaction: L-asparaginyl-[protein] + H2O = L-aspartyl-[protein] + NH4+.
Identifier: GO:0160260
Parent terms: is a hydrolase activity, acting on carbon-nitrogen (but not peptide) bonds, in linear amides; is a catalytic activity, acting on a protein
Child terms with annotated genes: protein-N-terminal asparagine amidohydrolase activity (2); histone H1 asparagine deamidase activity (1)
Aspect: molecular function
Evidence codes: EXP inferred from experiment; IEA electronic annotation; ISS sequence or structural similarity

Genes annotated directly (1):
- CTPS1 (CTP synthase 1): enables, EXP PMID:40240600; ISS (part of negative regulation of type I interferon production; has input IRF3; directly negatively regulates DNA-binding transcription factor activity); IEA

Further genes annotated to more specific terms (2):
NTAN1 NTAQ1
